Relations of Homo sapiens GOLM2 in MSigDB transcription factor motif sets, through Pathway Commons

GOLM2 has its expression controlled by FOXJ2; MAFG; NFE2L1; NKX2-1; REPIN1; RFX1; TCF3; TFAP4; ZEB1.